Organism: Homo sapiens
Source: ChEA3 tissue library, endocrine glands
Content: genes co-expressed with the factor in samples of this tissue

Co-expressed genes (300):
ZNF776 GS1-184P14.2 MALT1 FBXL12 CTDSPL2 RGS17 NUDT21 WDR76 FANCA ZNF260 CIART PAEP STRN CEP152 SFXN1 MAGEA12 DNAH17 MAGEC2 ZNF887P NBPF26 PAGE5 ZNF844 ZNF791 RBL1 NCR3LG1
GPNMB RP11-1070B7.2 CSAG1 SOCS4 HBS1L MED22 RAB8B NOL9 ZNF441 ZNF433 MAGEA2B RP11-169L17.3 WDPCP KHDC1 PAGE2 MKLN1 SUCLA2P2 AC004980.10 MAGEA1 THAP12P3 TET1P1 RP4-814D15.1 RP11-272L13.4 RRAGD YES1
AC073091.2 MAGEA10 RALGAPA1P1 CDYL MTND4P32 SERAC1 CTD-2561J22.2 MICB HDGFL1 CYSLTR1 MCM7 ARHGAP5 ZBTB11 CTD-2192J16.17 MAGEA2 RP11-30H9.1 DDIAS ZNF44 ZNF680P1 RBM24 MYH13 GPR3 IFRD1 NUP155 RP11-959I15.1
LIN54 FAM111B CTD-2666L21.2 ACSM2B MBNL1 FRAT2 KRT18P54 VCX3A BRIP1 EGFL6 SLC19A2 AC004980.7 CFHR3 HACD2 CDC42 SHOX2 ZNF625-ZNF20 ZNF394 YWHAG ZNF35 XRCC2 PTGS2 NUP58 AKAP10 CTB-152G17.5
AMD1 AKAP9 RP11-330M2.4 RHOQP1 RP11-1070B7.3 MTBP CDKAL1 DYRK3 KLHL11 MTND5P26 MAGEA3 TAF9 HRK RP11-753G20.2 ZNF367 ADAM20 RPL21P121 RPL7AP65 PPM1AP1 FERMT2 FRYL CTD-2540L5.9 IL23R HMGB1P14 USP37
OR2L1P CLSPN WDR49 HACD1 GSG1 FAM227B LNX2 RCOR1 PAPOLG POLR2J2 MAGEA9B VDAC1P12 RP3-407E4.4 CHD1 RP3-406C18.2 GCNT1P2 EZH2 ZC3H12D OTOGL ZNF625 WNT16 CTBP2P8 KRTAP19-1 NEU1 DSCR4
MTCYBP32 CD70 ARL5B NUFIP2 SRPK2 RAD17P2 PDE12 RASAL2 LBP XIAP HIF1A RSF1 HEPACAM2 UBE3D ZNF28 PRL CTC-429C10.7 ISL2 INSYN2A LAMP2 HASPIN GAPVD1 PIGA CREG2 TTLL7
ZNF878 MNS1 RP11-225N10.3 MTATP6P19 CDC25A MTPN ODC1 RP11-235P11.1 STRIP2 CEND1 TENT4B RBM15 FBXO33 ZNF317 ZNF627 HES4 AARS2 VCX3B THAP9 SEPTIN7P6 VMA21 AC002075.3 DTL TMEM38B RPL23AP30
CSAG4 CRYZP1 OR52E5 PNP GLULP6 AC009541.1 SLC39A14 POU2F1 AL022344.2 FBXL20 UBXN7 LCORL RAB9BP1 NAMPTP1 ZBTB34 ADAM3A ELL ZNF264 SPAG9 RLF E2F1 RP11-272L13.2 ATAD2 FANCC TNFAIP6
KLHL15 RP11-109N23.5 C9orf153 ADCY10 GARRE1 SPTLC1 MARK2P8 BAZ1B RP13-228J13.6 ZNF473 VGF ONECUT2 RP11-393I2.2 BAG4 PPP1R3C ZNF184 KLF8 ATP6V1A GNAT3 ULBP3 NR2E1 XRCC3 RP1-106C24.1 ZFYVE1 GLA
ZNF620 INTS4P2 ZNF324 NUP153 ARRDC3 ZSCAN22 RP11-603K19.1 RP11-173G21.1 REV3L ADCY8 PEX13 KLHL26 ZNF398 ZNF730 HCN1 TTLL9 RP11-259G18.2 VCPKMT ZNF121 RP11-406H23.5 BRAF HAUS2 H2BC12L ZNF417 LSMEM1
PPP1R15A CXADR GNG12 ARRDC4 CNTNAP4 NPAT TMEM161B PCSK1 ARF1P3 ZNF587 OBP2A OR2W6P PTAR1 CDK2 PVR CIBAR1P2 AHR MTCO2P19 CTD-2006C1.10 OR52E6 NDUFB8P1 DNTTIP2 RP11-757C15.4 RNGTT RP11-510I6.2

Transcription factor: ZSCAN25 (zinc finger and SCAN domain containing 25)
